Relations of Saccharomyces cerevisiae TOP1 in curated interaction databases, through Pathway Commons

TOP1 interacts with ACO1 (IntAct/BioGRID) [PMID 11805837]; CBR1 (IntAct/BioGRID) [PMID 16554755]; CCR4 (BioGRID) [PMID 29158339]; CDC21 (BioGRID) [PMID 19661920]; DSN1 (BioGRID) [PMID 21107429]; EAF1 (IntAct) [PMID 16429126]; IMD3 (IntAct) [PMID 16429126]; MID1 (IntAct) [PMID 16554755]; NAB2 (BioGRID) [PMID 19840948]; NET1 (IntAct) [PMID 16429126]; NOP53 (BioGRID) [PMID 22875988]; PAB1 (IntAct) [PMID 11805837, 16429126]; REV1 (IntAct) [PMID 16554755]; RFC3 (IntAct) [PMID 16429126]; RFC4 (IntAct) [PMID 16429126]; RPL23A (IntAct) [PMID 16429126]; RPL27A (IntAct) [PMID 16429126]; RPL35A (IntAct) [PMID 16429126]; RPS3 (IntAct) [PMID 16429126]; RPS5 (IntAct) [PMID 16429126]; RRP1 (IntAct) [PMID 16429126]; RRP8 (IntAct) [PMID 16429126]; SAP30 (IntAct) [PMID 16429126]; SML1 (IntAct/BioGRID) [PMID 16554755]; SSA1 (IntAct/BioGRID) [PMID 19536198].
TOP1 interacts with SSA2 (IntAct/BioGRID) [PMID 19536198]; TAF1 (IntAct) [PMID 16429126]; TRA1 (IntAct) [PMID 16429126].